Organism: Homo sapiens
Source: ChEA3 tissue library, endocrine glands
Content: genes co-expressed with the factor in samples of this tissue

Co-expressed genes (300):
RP11-804M7.1, ZNF90, CRX, MTCYBP18, AP003068.18, CMC2, PGBD4, RP11-34P1.1, LILRA5, MTRNR2L13, IGHVII-20-3, MTND4P35, FNBP1P1, GDPGP1, GRK4, FAM161A, BEND2, AC073065.3, ZBTB25, HSPD1P6, FAM221A, ZNF829, RPS6KA5, SPRYD4, MTND1P9,
CFAP97D1, AC005281.1, RHBG, SLC4A8, HAP1, AQP6, DSG3, TMEM154, TMIGD2, AL354828.2, PPM1K, MTCO2P12, C1orf167, DNAJC5B, PNPT1, RP11-229P13.2, ZNF169, CNOT9, POLR3K, METTL2B, MTO1, RP11-124D2.7, SCIN, MORN3, SCLY,
CMB9-22P13.1, FAM227A, RNF125, CA5A, ZNF26, SLC35E3, ZNF573, METTL2A, RPLP0P2, MTCO3P12, RP11-307A17.2, DISP2, RP11-339B9.1, APOBEC3A, LRMDA, ZNG1E, SLC36A2, LYRM7, GEMIN2, SLC52A1, PPP2R3B, MMACHC, DOC2A, BCL2L15, MRPS17P1,
ZNF527, MEFV, C2orf81, GNG4, IDO2, TOGARAM2, POU2AF1, HMGB1P39, CACNA1A, IGHVII-30-43, GPM6A, VRK3, UQCRHL, ZNF3, CHST5, CICP27, NLRC3, MRPS17, MED19, MT3, FBXO48, RP11-624J6.2, PTK6, RP11-226E21.4, KIR3DX1,
RPSAP48, RBM22P2, DNMT3A, MITD1, LCMT2, EFCAB5, HMGN2P46, ZDHHC24, TNFRSF13C, IARS2P1, PSMG4, OR1AB1P, CTC-543D15.1, SCRG1, TPH1, PSMD10P2, BMP3, FAAP24, TFR2, GPLD1, AFMID, CHRNB4, DUSP28, MARVELD3, MAPDA,
C5orf63, BUB3, ODCP, ZNF681, ZNF774, ANKUB1, CDKL1, NEUROD2, BTBD7P1, GNRHR2, CLDN11, PPP5D1P, TMEM213, AUNIP, CFAP92, HNRNPA1P54, KLLN, GPALPP1, AAMDC, LYRM4, MYO15A, ZKSCAN3, ZNF587B, PLCXD1, ZSCAN12,
ZNF788P, ANKS1B, ADGRD2, PIPOX, NPFFR1, LRRC69, CEP135, RHD, HS3ST1, AMD1P4, RP11-648O15.1, HMGB1P8, ALDH16A1, RAD51C, ZNF493, RP11-483G21.3, MTATP6P2, MS4A10, F2RL3, NCALD, NKIRAS2, CTD-2542C24.2, MTRNR2L3, ZNF599, GPR157,
SALL4, CEP76, RP11-270M14.1, DACT3, FBXO43, ARID3A, COMMD4, SLC29A4, MPP4, KCNB1, EFNA5, DFFB, RP11-38O23.4, AC005178.1, OR4Q2, OR52E3P, MTCO1P40, PANO1, VN1R25P, ZNF7, SSU72L3, GINS4, AGGF1P9, CLUHP11, OR4T1P,
CH17-219N22.1, RBM22P12, APOOP3, COX6B1P7, KRTAP15-1, AC083939.1, IGKV3-31, MTND6P14, RP1-281E18.1, RP1-91N13.1, RP11-932O9.3, FAM90A6P, KRTAP9-8, MED28P5, MED6P1, OR8H1, RP11-291O7.1, SOCS2P1, ZSWIM7, H4C7, MTND2P3, ZNF736P11Y, RP11-1081K18.1, OR4P4, RP11-24P24.1,
RP11-286H14.2, DUXAP6, CYP2C58P, PRSS58, AGGF1P7, AC004987.10, RPS29P28, CARS1P2, AC073465.2, RP11-810F22.1, KRTAP19-4, OR4C50P, RP11-421N10.1, PRR20A, PRR20B, PRR20D, PRR20E, DEFB107B, RP11-228O6.2, OR2AS2P, RP11-25P11.2, MARK2P10, RP11-1277H1.3, AC092578.1, AZU1P1,
OR10C1, PRAMEF32P, RP11-443B9.1, MRPL32P1, BTG3P1, PIGPP2, RP1-107N3.2, RP5-1046G13.2, RP11-346K17.3, TOMM22P1, RP3-357I16.1, KRTAP2-5P, RP11-1299A16.1, RP11-248E9.4, TRAPPC2P5, OR7G2, MTND6P11, KRT128P, CTD-2011G17.1, BNIP3P28, CTC-788C1.2, RP11-754I20.1, RP11-56P9.8, UBE2Q2P8, OR51P1P,
SLC20A1P3, RP11-360K13.2, AC008173.1, FTLP18, RP3-437C15.2, GU182343.1, OR10AG1, AC005609.2, DEFB108D, OR5AC2, PAXBP1P1, PGAM1P13, RCC2P2, RP1-300I2.3, RP11-167H9.1, RP11-350G8.4, RP11-402G3.6, RP11-402P6.6, RP11-432M8.14, RP13-34L8.7, RP13-359K18.1, SLC2A13P1, SLC66A2P1, BTBD7P2, LCE3E

Transcription factor: ZNF713 (zinc finger protein 713)
